Davis-Wells syndrome
Mus musculus, Alliance of Genome Resources disease annotations

A syndrome characterized by mild cognitive impairment, dysmorphism featuring oculoauricular abnormalities, and developmental defects involving genitourinary and digestive tracts that has material basis in homozygous or compound heterozygous mutation in the CACHD1 gene on chromosome 1p31.

Identifier: DOID:0070692
Parent terms: is a autosomal recessive disease; is a syndrome
Evidence codes: IEA electronic annotation

Associated genes (1):
- Cachd1 (cache domain containing 1): implicated via orthology, IEA based on CACHD1 (Hsa)
